Cell type: Neutrophil, Placenta
Species: Homo sapiens
Database: CellMarker 2.0
Cell Ontology: CL:0000775
Papers: SARS-CoV2 vertical transmission with adverse effects on the newborn revealed through integrated immunohistochemical, electron microscopy and molecular analyses of Placenta. EBioMedicine 2020 (PMID 32818801)
Tissue: Placenta
Condition: normal

Marker genes (7):
- ITGAX (integrin subunit alpha X): experiment (PMID 32818801)
- Myeloperoxidase: experiment (PMID 32818801)
- CEACAM8 (CEA cell adhesion molecule 8): reported as CD66b; experiment (PMID 32818801)
- FUT4 (fucosyltransferase 4): reported as CD15; experiment (PMID 32818801)
- Arginase: experiment (PMID 32818801)
- MME (membrane metalloendopeptidase): reported as CD10; experiment (PMID 32818801)
- FCGR3A (Fc gamma receptor IIIa): reported as CD16; experiment (PMID 32818801)
